Disease: Gitelman syndrome
Species: Xenopus laevis
Database: Alliance of Genome Resources disease annotations
Description: A renal tubular transport disease that is has material basis in mutations in genes that produce proteins involved in the kidneys' reabsorption of salt (sodium chloride or NaCl) from urine back into the bloodstream, thus impairing the kidneys' ability to reabsorb salt, leading to the loss of excess salt in the urine (salt wasting).
Identifier: DOID:0050450
Synonyms: familial hypokalemia hypomagnesemia; Gitelman's syndrome; GTLMNS; potassium and magnesium depletion; primary renotubular, hypokalemia-hypomagnesemia with hypocalciuria; SLC12A3-related condition
Parent terms: is a autosomal recessive disease; is a syndrome; is a renal tubular transport disease
Evidence codes: IEA electronic annotation

Associated genes (5):
- clcnkb.L (chloride channel, voltage-sensitive Kb L homeolog): implicated via orthology, IEA based on CLCNKB (Hsa)
- clcnkb.S (chloride channel, voltage-sensitive Kb S homeolog): implicated via orthology, IEA based on CLCNKB (Hsa)
- slc12a3.L (solute carrier family 12 member 3 L homeolog): implicated via orthology, IEA based on SLC12A3 (Hsa)
- slc12a3l.L (solute carrier family 12 member 3 like L homeolog): implicated via orthology, IEA based on SLC12A3 (Hsa)
- slc12a3l.S (solute carrier family 12 member 3 like S homeolog): implicated via orthology, IEA based on SLC12A3 (Hsa)
